POU1F1 (Homo sapiens): relations recorded in curated interaction databases

POU1F1 interacts with ARID5A (IntAct/BioGRID) [PMID 32296183]; ARSA (IntAct/BioGRID) [PMID 32296183]; CDC42BPG (BioGRID) [PMID 33961781]; CEBPD (BioGRID) [PMID 21980073]; CREBBP (BioGRID/HPRD) [PMID 9751061]; DDIT4L (IntAct) [PMID 32296183]; ERP44 (BioGRID) [PMID 33961781]; ETS1 (IntAct/HPRD) [PMID 9032233]; GATA2 (BioGRID/HPRD) [PMID 10367888, 16396960]; JUN (BioGRID/HPRD) [PMID 8663380]; KIF5B (IntAct/BioGRID) [PMID 26496610]; KRTAP10-8 (IntAct/BioGRID) [PMID 32296183]; KRTAP15-1 (IntAct/BioGRID) [PMID 32296183]; KRTAP6-1 (IntAct/BioGRID) [PMID 32296183]; LASP1 (IntAct/BioGRID) [PMID 32296183]; LHX4 (IntAct/BioGRID) [PMID 32296183]; MED1 (BioGRID) [PMID 16396960]; MSX2 (IntAct/BioGRID) [PMID 32296183]; NCOR1 (BioGRID) [PMID 9751061, 16030140]; NR1I2 (BioGRID/HPRD) [PMID 11891224]; NR1I3 (BioGRID/HPRD) [PMID 11891224]; NR3C1 (BioGRID/HPRD) [PMID 9426156]; OPA1 (IntAct/BioGRID) [PMID 30021884]; PITX1 (BioGRID/HPRD) [PMID 8755540]; POU5F1 (BioGRID) [PMID 26687479].
POU1F1 interacts with PPARA (BioGRID) [PMID 11891224]; PPARG (BioGRID) [PMID 11891224]; RAD54L2 (IntAct/BioGRID) [PMID 32296183]; UBE2I (BioGRID) [PMID 32296183]; VDR (BioGRID) [PMID 11891224].